GO term: glutaminase complex
Species: Dictyostelium discoideum
Database: Gene Ontology annotations
Description: A protein complex which is capable of glutaminase activity.
Identifier: GO:1903600
Synonyms: Sno1p-Snz1p
Parent terms: is a catalytic complex
Aspect: cellular component
Evidence codes: IBA biological aspect of ancestor

Genes annotated directly (1):
- DDB_G0288305 (SNO glutamine amidotransferase family protein): part of, IBA
